Organism: Escherichia coli K-12
Source: Gene Ontology annotations
Aspect: molecular function
Evidence codes: IDA direct assay

Genes annotated directly (4):
- cas3: enables, IDA PMID:22521689
- rayT (REP-associated tyrosine transposase): enables, IDA PMID:25636231
- sbcC (ATP-dependent structure-specific DNA nuclease - SbcC subunit): enables, IDA PMID:9133662
- sbcD (ATP-dependent structure-specific DNA nuclease - SbcD subunit): enables, IDA PMID:9133662

GO term: single-stranded DNA endonuclease activity
Catalysis of the hydrolysis of ester linkages within a single-stranded deoxyribonucleic acid molecule by creating internal breaks.
Identifier: GO:0000014
Synonyms: single-stranded DNA endodeoxyribonuclease activity
Parent terms: is a DNA endonuclease activity; is a hydrolase activity, acting on ester bonds
